Compound: actinonin
Species: Homo sapiens
Database: DSigDB
Evidence: PubChem bioassay activity

Targets (3):
- EHMT2 (euchromatic histone lysine methyltransferase 2): Potency 9.4662 uM
- NFE2L2 (NFE2 like bZIP transcription factor 2): Potency 16.3601 uM
- STK33 (serine/threonine kinase 33)
